GO term: transcription export complex
Species: Saccharomyces cerevisiae S288C
Database: Gene Ontology annotations
Description: The transcription export (TREX) complex couples transcription elongation by RNA polymerase II to mRNA export. The complex associates with the polymerase and travels with it along the length of the transcribed gene. TREX is composed of the THO transcription elongation complex as well as other proteins that couple THO to mRNA export proteins. The TREX complex is known to be found in a wide range of eukaryotes, including S. cerevisiae and metazoans.
Identifier: GO:0000346
Synonyms: TREX complex
Parent terms: is a nuclear protein-containing complex
Child terms with annotated genes: THO complex part of transcription export complex (5)
Aspect: cellular component
Evidence codes: IDA direct assay; IPI physical interaction

Genes annotated directly (7):
- TEX1 (Tex1p): part of, IDA PMID:11979277; IPI PMID:11979277
- HPR1 (Hpr1p): part of, IPI PMID:11979277
- SUB2 (ATP-dependent RNA helicase SUB2): part of, IDA PMID:11979277; IPI PMID:11979277
- THO2 (Tho2p): part of, IPI PMID:11979277
- YRA1 (RNA-binding protein YRA1): part of, IDA PMID:11979277; IPI PMID:11979277
- THP2 (Thp2p): part of, IPI PMID:11979277
- MFT1 (Mft1p): part of, IPI PMID:11979277
